Organism: Homo sapiens
Source: Harmonizome dataset GO Biological Process Annotations 2023
Set type: biological process
Association: gene-biological process associations from curated gene annotations
Measurement: association by literature curation

Genes (7):
RASAL3, ZBTB7B, IL23A, JAK2, TYK2, IL12B, IL18

Gene set: regulation of NK T cell proliferation
Any process that modulates the frequency, rate or extent of natural killer T cell proliferation. (Gene Ontology, GO_0051140)
Link: http://amigo.geneontology.org/amigo/term/GO_0051140
